Organism: Homo sapiens
Source: miEAA, miRTarBase mature

microRNAs (6):
- hsa-miR-93-3p
- hsa-miR-10b-5p
- hsa-miR-183-5p
- hsa-miR-186-5p
- hsa-miR-10a-5p
- hsa-miR-615-3p

microRNA set: PSMD13
